Organism: Homo sapiens
Source: Enrichr library ARCHS4 TFs Coexp
Set type: genes whose expression correlates most with the named gene across public RNA-seq samples
Resource: http://amp.pharm.mssm.edu/archs4

Genes (299):
UBE2S, RECQL4, UBE2O, SRRT, ZBTB12, SYMPK, STRN4, CBX4, FKBP4, STIP1, CTB-50L17.10, MCM2, MZT2B, NT5DC2, TTLL12, PRELID1, CAD, RAVER1, SENP3, SRSF2, ADISSP, RPS2P5, DHX37, PHB2, SLC25A6,
EIF3G, RPS7, MRPL4, XRCC3, CBS, HMX1, CCDC124, DAZAP1, RPS15, MLST8, CDC25A, ALYREF, TBX1, TAB1, ATF4, RCC2, KATNB1, RBM42, PSMD3, MRPL23, MCM4, LONP1, LAGE3, TCOF1, PHB1,
RNPS1, SETD1A, KIFC1, INCENP, RRP1B, ILF3, RPL10A, PPP1R14B, RBM10, SSRP1, RABL6, PTBP1, SAPCD2, MIF, RPL29, YDJC, ATAD3A, CCDC86, H2AX, ZNF787, AMOT, DCAF15, ANKS6, PRPF19, CHAF1A,
POLD1, LOC102724560, TRIP6, SNRPB, HGH1, HOXD13, CCT3, SCRIB, FARSA, THOP1, WDR5, LLGL1, CDKN2A, ISL2, FMC1-LUC7L2, PPP4C, BCOR, PYCR1, RPP25, TEAD4, NCLN, CSNK1E, RNF126, SCARF2, CLN6,
RHBDD3, DHFR, PHGDH, PYCR2, POLA2, RPL18, ZNF768, CILP2, MRPS26, EDC4, SIX2, PPAN, PKMYT1, SRM, TMEM161A, CDK16, ERF, RPSA, FUS, SND1, CDC34, UBE2M, AC005943.2, TBL3, CIZ1,
INO80E, TRAP1, RANBP1, CHTF18, TUBG1, SMARCB1, RBM14, NPM3, UBE2SP2, PCNA, ZNF598, AK2, RPL7A, CARM1, MEN1, PPM1G, INTS1, CDC20, MTA2, TCF3, PRRC2A, E2F1, HDHD5, ESPNL, MRPS2,
CHCHD10, IRF2BP1, IRAK1, RPL36, ZNF503, UBAC1, RPS2P46, CBX2, POLR2E, PRMT1, PARP1, MYBL2, TMEM201, ADRM1, HNRNPAB, EEF2, MAZ, PES1, RPL27, SLC25A10, FZR1, NKX2-5, LRFN4, PTGES2, LIG1,
NELFB, PUSL1, MTA1, UPF1, HMG20B, C1QBP, HIRA, MNX1, MYBBP1A, FBXL19, EIF5A, HCFC1, SNRNP70, LRP3, CYC1, RPS10, GPS1, UBTF, TOMM40, DDX54, SPINDOC, GATAD2A, CLUH, SLBP, STUB1,
TRIM28, SF3B2, EIF4EBP1, HNRNPUL1, ENTREP3, TONSL, CDT1, CHERP, CDCA5, RPL8, SNRPA, TUFM, IPO4, POLE, ZNF777, SLC27A4, RNF40, POLRMT, PGAM5, ORC1, RCC1, PPP5C, MRPL37, MRPL12, SMPD4,
PRCC, UBQLN4, ZNF282, PTPRU, CPSF1, PKN3, ZNF703, SESN2, FOXM1, STK11, SLC1A5, ATXN2L, HSPA1B, PA2G4, VARS1, TACC3, FAM3A, SIGMAR1, PTOV1, SHMT2, BTBD2, LMNB2, MAP2K2, NME2, PLK1,
AURKAIP1, PRPS1, EIF3B, MBD3, SH3GL1, NOC2L, KHSRP, RPL35, PABPN1, MCM7, RP13-1032I1.10, CDC45, NAA10, DHX30, SNAPC4, EMD, RRP1, DUS1L, KIF22, TIMELESS, RNF187, AHCY, RPUSD1, UBL4A, SMARCA4,
B4GALT2, TELO2, ATAD3B, BOP1, SMG5, POM121, COMTD1, MRPS34, SF3A2, RPS2, CNOT3, RAC3, NME4, HNRNPL, SNRNP200, RP11-887P2.3, RPS17, RHOT2, ESPL1, U2AF2, RAD54L, SAE1, ENTR1, ARMC12

Gene list: CPSF4 human tf ARCHS4 coexpression
